Organism: Homo sapiens
Source: Harmonizome dataset Pathway Commons Protein-Protein Interactions
Set type: interacting protein
Association: protein-protein associations from low-throughput or high-throughput protein-protein interaction data
Measurement: association by data aggregation

Genes (758):
CHMP2A, ALDH3A2, YBX1, IPO5, PDIA4, DSG1, EEF2, GAPDH, KRT16, UBC, NIF3L1, CDC5L, TUBA1C, PRKAG1, RPL30, C18orf32, STK10, CCT4, ACOT8, GSTP1, ATP5F1C, KRT6C, FUS, TNK1, SERPINB4,
ATG4B, CAMK1D, SYK, RPL37A, HNRNPA3, TNPO1, CBR3, TBC1D2B, RPL18, PSMC4, GCN1, EIF3F, RPS25, RPL6, RPN1, RAB7A, DAZAP1, AP2M1, ULK3, KRT76, CAPRIN1, HSPA1L, DDR1, RPS19, CYP2C8,
SRRT, SNRPE, DDB1, PSMC1, TMEM160, DYNC1I2, RPS6KA3, HNRNPU, SNRPC, KEAP1, RBMXL2, WDR77, RARS1, EEF1D, PRDX2, SMARCA4, RPL3, RPL23A, SPTBN1, GEMIN5, CAT, UTRN, ALDOC, ACAD11, H4C6,
RPS16, RPTN, PHB1, RPS26, SFN, PSMC3, SNRPD1, SDHA, HNRNPA2B1, TXN, GPC6, RPSA, LAMB2, HNRNPM, PRKAA1, HSP90B1, RPL15, PRPF8, GART, EGFR, ATP5F1A, SSBP1, PPP2R2B, PFN1, DDX3X,
STK4, CCT7, ALYREF, LGALS3BP, PSMB2, KBTBD6, CALML5, RPL10, EIF5A, NUAK1, HPRT1, PRPF6, DDX17, MAPK8, RPS27, DUT, APOB, KRT14, TAF15, MDH2, PAICS, EEF1A1, PSMD12, CARM1, SFPQ,
KRT2, NQO2, PEX2, RPL10L, AURKA, U2AF2, RPS8, SACK1H, AMPD1, PSMD1, TIMM50, PSMC5, RDX, RAB1A, DHX30, PSMB4, AGO2, TUBB4B, KRT7, CYP4Z2P, ABCD3, HSPE1, FLNA, HSP90AA1, PSMD13,
EWSR1, NIPSNAP2, RPS29, HTATSF1, DARS1, MIF, BRIX1, RPL7, SSR4, PTBP1, SPTAN1, SRP14, WBP2, PALLD, UBA52, PPP2R1A, CTSD, HACL1, AGO1, PRKACA, RPS3A, EIF3E, PRKCI, RPL10A, PRPF19,
AIFM1, ECI1, KRT3, RPL36, DSC2, HNRNPUL2, POF1B, PKN1, TIAL1, PTGR3, SRSF3, CAMK2G, FTSJ3, IDS, RPS14, PRDX6, PCBP2, MATR3, HNRNPH2, RPS6KA1, SURF4, DNAJC10, RBM34, MLEC, HSP90AA2P,
S100A16, RCC2, NSUN2, RPS6KA6, SNRNP70, STRAP, PEX10, TUBA4A, RPL5, MDN1, GSK3B, GABARAPL2, RAD50, PEX5, PWP1, DDX1, DDX5, NUDT1, SERPINB2, CCT8, AZI2, COX6B1, PABPN1, SNRNP200, THOC2,
TCP1, KPNB1, TUBB3, CTPS1, CLTCL1, KRT1, KRT82, F7, HSD17B4, RPS23, EIF5A2, GSN, RAB33B, SCP2, AGL, GNPAT, LGALS7B, DOK1, TBKBP1, RBM39, SRP9, SEC24A, ATG7, SIK2, H1-1,
CTSA, EIF3L, ALB, COPA, RBBP7, PPIA, PSMD11, EXOSC10, RUVBL2, H1-10, SF3B1, PPL, FNIP1, EEF1B2, PDIA6, MARK2, RPS24, G3BP1, CSE1L, CCT3, MARS1, PSMD3, SNRPG, PEX7, AP2A1,
NCOA7, PLS3, NXF1, CCT2, HNRNPK, FBXO22, RPL23, PCBP1, S100A9, PRDX4, DYNC1LI2, FLCN, ATP5PO, RPL7A, MCM3, PLOD3, TNRC6B, NAP1L1, HNRNPH3, RPL19, GOLGA2, DDX21, ARFGEF2, GRWD1, PRPF39,
GOLGB1, YAE1, RANBP2, PRKAB1, DDX20, HNRNPUL1, HSPA4, ANK2, CSNK2A1, COPB2, AGRN, M6PR, HNRNPDL, KRT8, TIA1, LDHA, LARP4B, RBM14, PRKAG2, TP53BP1, YWHAE, MOV10, GRHPR, COL8A1, HNRNPD,
RPS7, KRT4, MSH6, NONO, FAM120A, NUCLEOLIN, LYAR, PRPF4, MARK4, HDAC6, RPL13, RPS9, SERPINB12, DYNC1H1, RANGAP1, SMC2, SPR, NUP214, IGHG2, RPS4X, NUP88, FAM91A1, POLR1A, KARS1, MVP,
ANP32A, POLR1C, SYNCRIP, PSMC6, ITGB4, GEMIN4, SERBP1, ACTBL2, DYNLL1, YTHDC2, RPL35A, ACADM, EIF3G, AURKB, CRAT, ACACA, HACD3, RPS5, BUB3, HSPH1, HRNR, SMC4, CDK3, PRKCA, CKAP4,
NIPSNAP1, MRE11, RPS10, TRIM28, PRMT1, ATG3, MAP3K11, PSMC2, SNRPD3, STAU1, NACA, DGAT2L7P, U2SURP, KYAT3, RAB15, IPO7, HSDL2, AIMP1, PRKCSH, S100A8, EIF3D, ANXA7, RPL12, NAT10, RACK1,
KRT6A, HMGB1, HSPA5, FLII, ECPAS, IMPDH2, PSMA2, CANX, AAK1, HSPD1, YWHAQ, TUBB1, RPL22, PHGDH, SEC24B, RPL13A, TNK2, TUBA1B, QPCT, TF, PGK1, CHLSN, ATP5MG, RRBP1, C1QBP,
RPS11, PSMA6, RUVBL1, SLC2A4, TTN, ALDH9A1, RPL8, RPL17, EIF3B, RPL18A, RPS3, KRT9, SF3B2, XPO1, KLB, RTCB, LONP2, JUP, GABARAPL1, RO60, ACTA2, LARP1, ENO1, WDR11, PRKAB2,
PGAM2, ACTN1, HNRNPR, RPL21, TOP1, COPB1, PEX13, MET, TEX10, ZNF326, VIM, DNAJC13, RCBTB1, VCP, EIF3H, ACTB, HSPA7, IGHM, GAK, KRT13, MYBBP1A, KRT10, PUF60, RPL14, PEX12,
HNRNPC, NME1, DHX9, APOBEC3B, STK3, HNRNPL, EEF1A2, RBBP4, IKBKE, KRT18, CLIC1, CSTB, QARS, PKP1, HSPA9, H1-2, TBK1, ECH1, RPS21, PRKCD, HNF4A, ARF1, RPLP1, SERPINB13, KRT77,
NEK9, FER, HSPA8, NUDT21, KRT15, RPS12, EIF3C, TUBB, RPL31, GYS1, TRA2A, YWHAB, EIF4A1, LARS1, SUB1, SF3B3, PRPH, SNRPA1, KRT73, MTHFD1, RBMX, RPS13, SAMHD1, GPRC5A, TRAP1,
KTN1, ANXA1, CAMK2D, LYZ, GSTK1, IGF2BP1, SSB, YWHAZ, DSP, RCN2, HSP90AB1, DSC1, ATP2A2, ILF3, PTK2B, IGKV1-5, DDOST, PRRC2C, RPLP2, ATP5F1B, ARG1, ENO2, MTREX, DLAT, BCKDHA,
NPM1, VTN, SLC25A5, MYL6, SUPT16H, MRPL12, CFL1, EEF1G, HADHA, GANAB, HEBP1, LETM2, POLR2A, TANK, TENM3, AGPS, HSPA1B, SRSF7, PCBD1, ASAH1, IGF2BP3, CRKL, RPS28, SNRNP40, SIK3,
CUL3, DCD, HNRNPAB, PLEC, EHHADH, PIP, DLST, LSM2, PIGK, TAGLN2, TPR, PRMT5, TRIM21, RPS6, RPN2, NSMAF, CDK4, PFKP, CLTC, GSK3A, HNRNPA1, KRT6B, EIF3A, TGM1, TGM3,
KHSRP, RPS2, SEC23A, PPP2CA, STBD1, S100A11, H2BC13, EIF3I, CPSF6, VDAC2, DHX15, KRT5, SRSF1, GNL3, RANBP6, TMED9, STK33, COPE, SERPINB3, EEA1, CCT6A, PSMB1, KRT75, CAMKK2, KRT17,
YWHAG, NIP7, EZR, SNRPB2, RAB39A, DNAJB1, PRDX3, CCNT1, PKM, KRT19, YBEY, MELK, DLD, SRSF5, ANXA4, MARK1, PRKAA2, PEX14, HADHB, WDR45B, NBR1, ANXA2, PLOD1, PDHB, PSMA7,
SLC25A3, KRT24, PDIA3, RPS17, HSPB1, EPDR1, CAPZB, IQGAP1, RPL27A, HDAC1, CALCOCO2, GABARAP, ELAVL1, ILF2, ACTN4, RPL11, SDHB, UPF1, SRPK1, PABPC4, HNRNPF, PABPC1, RPS6KA4, RPLP0, GTF2I,
SNRPD2, FLNB, EIF4G1, MYH9, ALDH2, PECR, PSMB5, HSD17B10, MAPK14, PRKDC, TMED2, ECI2, PRPF38B, CAD, SF3B4, GYG1, KRT80, RPL24, PSMA4, DYNC1LI1, TYSND1, PIM1, RBBP6, BMP2K, PRDX1,
PSMD2, PKN2, EXOSC9, AHNAK, LIMA1, XRN2, GFAP, LMNA, HSPA6, CIRBP, XRCC6, SNRPB, TNIK, COXFA4, SEC24C, SGPL1, MCM5, MAP1B, EPPK1, AIMP2, SF3A1, H2BC21, PDPK1, EFTUD2, NUP210,
NEDD4, AP2B1, KRT78, BCAP31, ACTL6A, RSL1D1, PSMD4, NUMA1, LGMN, RAN, RPS18, CALR, TFG, RPS15A, RPS20, PFN2, CAVIN1, MARK3, HNRNPH1, IARS1, H2AC4, NOP2, AHCY, TMED10, FLG2,
RPL27, DST, RPL4, DECR2, DHRS4, SQSTM1, FASN, EPRS1

Gene set: ACOX1
acyl-CoA oxidase 1, palmitoyl. The protein encoded by this gene is the first enzyme of the fatty acid beta-oxidation pathway, which catalyzes the desaturation of acyl-CoAs to 2-trans-enoyl-CoAs. It donates electrons directly to molecular oxygen, thereby producing hydrogen peroxide. Defects in this gene result in pseudoneonatal adrenoleukodystrophy, a disease that is characterized by accumulation of very long chain fatty acids. Alternatively spliced transcript variants encoding different isoforms have been identified. [provided by RefSeq, Jul 2008] (NCBI Entrez Gene Database, 51)
Link: http://www.ncbi.nlm.nih.gov/gene/51
